# U-50488H

Organism: Homo sapiens
Source: DSigDB
Evidence: ChEMBL activity

Targets (3):
- OPRK1 (opioid receptor kappa 1): EC50 500.0 nM; EC50 207.0 nM
- CYP2D6 (cytochrome P450 family 2 subfamily D member 6 (gene/pseudogene)): AC50 2511.89 nM; Potency 2511.9 nM
- CYP3A4 (cytochrome P450 family 3 subfamily A member 4): AC50 12589.2 nM; Potency 12589.3 nM
